3'-UTR-mediated mRNA stabilization
Homo sapiens, miEAA, miRPathDB GO Biological process mature

microRNAs (3):
- hsa-miR-27a-3p
- hsa-miR-186-5p
- hsa-miR-155-5p
